WP_INTERFERON_SIGNALING_IN_TUBERCULOSIS
Homo sapiens, MSigDB 2026.2.Hs, WikiPathways

Interferon signaling in tuberculosis

Exact source: WP4197

Members (23):
- PTPN2 (protein tyrosine phosphatase non-receptor type 2)
- JAK2 (Janus kinase 2)
- OAS1 (2'-5'-oligoadenylate synthetase 1)
- STAT1 (signal transducer and activator of transcription 1)
- IFNGR1 (interferon gamma receptor 1)
- IFNAR1 (interferon alpha and beta receptor subunit 1)
- IFITM1 (interferon induced transmembrane protein 1)
- IFNG (interferon gamma)
- PIAS1 (protein inhibitor of activated STAT 1)
- IRF1 (interferon regulatory factor 1)
- IFNAR2 (interferon alpha and beta receptor subunit 2)
- IFNGR2 (interferon gamma receptor 2)
- TAP1 (transporter 1, ATP binding cassette subfamily B member)
- IFI35 (interferon induced protein 35)
- IRF9 (interferon regulatory factor 9)
- TYK2 (tyrosine kinase 2)
- STAT2 (signal transducer and activator of transcription 2)
- IFIT3 (interferon induced protein with tetratricopeptide repeats 3)
- JAK1 (Janus kinase 1)
- MX1 (MX dynamin like GTPase 1)
- IFIT1 (interferon induced protein with tetratricopeptide repeats 1)
- PSMB8 (proteasome 20S subunit beta 8)
- SOCS1 (suppressor of cytokine signaling 1)
